Relations of Homo sapiens ATP10B in MSigDB transcription factor motif sets, through Pathway Commons

ATP10B has its expression controlled by GABPA; GABPB2; NKX2-1; TCF3; YY1.